Organism: Mus musculus
Source: Enrichr library MGI Mammalian Phenotype 2017
Set type: genes associated with a phenotype

Genes (12):
Adrb2, Atoh7, Cbs, Cdkn1b, Crb1, Dmd, Lama1, Lamb2, Neurod1, Pde6b, Prph2, Syne2

Set: MP:0005547 abnormal Muller cell morphology
